# sequence-specific double-stranded DNA binding

Organism: Danio rerio
Source: Gene Ontology annotations
Aspect: molecular function
Further genes annotated only to more specific terms: 730
Evidence codes: IBA biological aspect of ancestor; IEA electronic annotation

Binding to double-stranded DNA of a specific nucleotide composition, e.g. GC-rich DNA binding, or with a specific sequence motif or type of DNA, e.g. promotor binding or rDNA binding.

Genes annotated directly: enables, IEA (27):
- alx4b (ALX homeobox 4b)
- wt1b (WT1 transcription factor b)
- nkx3.3 (NK3 homeobox 3)
- ehf (ets homologous factor)
- zgc:113343 (zgc:113343)
- phox2a (paired like homeobox 2A)
- klf12a (KLF transcription factor 12a)
- nkx3-2 (NK3 homeobox 2)
- si:ch211-222k6.2 (si:ch211-222k6.2)
- klf12b (KLF transcription factor 12b)
- glis1a (GLIS family zinc finger 1a)
- alx4a (ALX homeobox 4a)
- runx3 (RUNX family transcription factor 3)
- tbx18 (T-box transcription factor 18)
- lmx1al (LIM homeobox transcription factor 1, alpha-like)
- bcl6aa (BCL6 transcription repressor aa)
- tbx15 (T-box transcription factor 15)
- si:ch211-276c2.4 (si:ch211-276c2.4)
- tbx22 (T-box transcription factor 22)
- glis1b (GLIS family zinc finger 1b)
- zgc:66483 (zgc:66483)
- elf3 (E74 like ETS transcription factor 3)
- runx1 (RUNX family transcription factor 1)
- si:dkey-30k6.5 (si:dkey-30k6.5)
- si:ch73-109d9.3 (si:ch73-109d9.3)
- glis2a (GLIS family zinc finger 2a)
- runx2b (RUNX family transcription factor 2b)

Genes annotated directly: enables, IBA (10):
- vsx2 (visual system homeobox 2)
- lbx1a (ladybird homeobox 1a)
- lbx2 (ladybird homeobox 2)
- uncx4.1 (Unc4.1 homeobox (C. elegans))
- foxg1b (forkhead box G1b)
- lbx1b (ladybird homeobox 1b)
- foxg1c (forkhead box G1c)
- hoxc12b (homeobox C12b)
- hoxd12a (homeobox D12a)
- shox (shox homeobox)

Identifier: GO:1990837
Synonyms: sequence-specific dsDNA binding
Parent terms: is a double-stranded DNA binding; is a sequence-specific DNA binding
Child terms with annotated genes: rDNA binding (3); transcription cis-regulatory region binding (734); DNA replication origin binding (4); centromeric DNA binding (2)
